# dorsal part of JcP

Organism: Mus musculus
Source: Enrichr library Allen Brain Atlas
Set type: genes expressed above or below the brain average in a brain structure
Resource: http://www.brain-map.org/

Up-regulated or higher (301):
1700024G13Rik, Abcc4, Abcg2, Ackr5, Adgrf5, Adra2c, Agbl3, Agbl5, Ak7, Akap14, Akna, Akr7a5, Alpi, Amn1, Ankrd1, Ankrd23, Ano1, Anxa2, Aqp4, Armc3, Axin2, Bcar3, Bdh2, C11ORF88, C12ORF65,
C15ORF26, C19ORF57, C1ORF189, C1ORF192, C20ORF96, C22ORF23, C2ORF61, C2ORF81, C8ORF59, C9ORF117, C9ORF9, Ca9, Ca3, Ccdc13, Ccdc180, Ccdc60, Ccl24, Ccl25, Ccnl1, Cd82, Cdh20, Cdhr4, Cfap100, Cfap52, Cga,
Chchd4, Chek2, Chrna3, Chrnb3, Cnmd, Col16a1, Col5a3, Colec10, Cr1l, Csnk1g3, Cspp1, Csrp2, Ctsc, Cxcr1, CXORF23, Dalrd3, Dbi, Dbx1, Dlec1, Dnai3, Dnai4, Dnaja4, Dnajb13, Dnajc3, Dnajc9,
Dnali1, Dnase1, Dpp4, Drc2, Dynlrb2, Dynlt4, Eef2kmt, Efhc1, Enkur, F2r, Fabp7, Fads1, Fads2, Fam169a, Ffar2, Fgfbp1, Fhad1, Frmpd2, Fxyd3, Fzd6, Gja4, Gk5, Gnat2, Got1l1, Gp1bb,
Gpr151, Gpr179, Gpr55, Gprc5a, Grin2d, Grin3a, Hc, Hgd, Hipk1, Hk2, Htr4, Id1, Ifitm3, Ift81, Il17d, Il4i1, Inhbe, Inmt, Insl6, Iqcg, Iqub, Irx2, Itm2b, Kctd8, Kif13a,
Kif27, Kif6, Kif9, Klhl34, Klk12, Klrb1, Kremen1, Krtdap, Lbr, Lctl, Lefty2, Lman1l, LOC730159, Lratd2, Lrrc18, Lrrc3b, Lrrc46, Ly6g5b, Lyst, Mall, Marchf1, Meig1, Mfsd1, Mgat4c, MGC50722,
Mlf1, Morn3, Mr1, Mrpl41, Ms4a8a, Msx1, Mtnr1b, Musk, Myo1h, Mzt1, Nadk, Necab3, Nexn, Nfkb2, Nlrc5, Noxo1, Npr1, Npr2, Nptx2, Nr0b1, Ntsr2, Obi1, Odad1, Odad2, Or11h6,
Id3, Or5ar1, Or6n1, Padi2, Papss2, Patz1, Pax3, Pax6, Pcdhb5, Pcdhgb7, Pcgf5, Pde6c, Pdia4, Pkd2l2, Pkib, Plcb2, Plekhb1, Plin1, Plpp2, Pltp, Pnma5, Pnp, Popdc2, Pot1a, Ppil6,
Prdx6, Prelp, Prkcq, Prss35, Ptpdc1, Rassf1, Rbpms, Rcn1, Rgma, Riiad1, Rnase9, Rras, Rsph14, Rwdd3, Rxfp2, Samd11, Saxo6, Sdc2, Sema3d, Serp1, Serpinf2, Six5, Slc10a2, Slc16a3, Rfc1,
Slc24a1, Slc25a18, Slc25a41, Slc25a42, Slc39a11, Slc67a1, Slc6a12, Slc7a11, Smad5, Sntb1, Sorbs3, Spaca7, Spag8, Spata18, Spdef, Spef2, Spp2, Sspo, Stk33, Stoml3, Stxbp4, Sulf1, Susd2, Syk, Tac2,
Taf4b, Tbc1d16, Tbc1d25, Tcf7l2, Tdrd1, Tekt1, Tekt3, Tex11, Tlcd2, Tlr9, Tm4sf1, Tmed1, Tmem107, Tmem176b, Tmem179b, Tmem229a, Tmem67, Tnfsf8, Trim55, Trim8, Trpm1, Tst, Ttc16, Ttc27, Ttc29,
Ttc36, Ttc4, Ttll6, Ttll9, Txnip, Ubqlnl, Ubxn10, Ugt2a2, UGT2B7, Ugt3a1, Ulk4, Ush2a, Usp53, Vwa3a, Wdr27, Wfikkn2, Wif1, Wrn, Wwp2, Wwtr1, Zbbx, Zfp467, Zkscan17, Zmynd10, ZNF384,
ZNF726

Down-regulated or lower (300):
C5ORF47, Ezr, Vcpip1, Gypc, B3gnt8, Nog, Cox11, Rusc1, St8sia5, Bckdk, Cdcp2, Mrps12, Ankrd49, Ehd2, St6galnac6, Rps6kl1, Jrk, Mrps18b, Brix1, Csrnp1, Slc45a1, Sema4f, Apom, Csf3, Itgb3,
Naa10, Ndufv3, C9ORF16, Alpk2, Rexo2, C5ORF22, Kcnh3, Slc16a14, Nfil3, Il18bp, Osbpl6, Stc1, Csnk2b, C1ORF68, Cd1d1, Akap3, Abcf1, ZNF613, Zfp143, Parp14, Fam199x, Htr6, Mettl6, CYP4F8, Zik1,
Kcne5, Rrp12, Zfp112, Htra1, Gtf2f2, Tipin, Far2, Mical2, Dvl2, Ercc4, Rax, Znhit1, Nipbl, Lsm2, Leo1, Met, Lipc, Slc35f4, Slc16a8, Bud23, Nuak1, Gpt, Sdf2l1, Ttc23, Snrpb2,
Dscam, Igsf3, Brd3, Nxph4, Pyroxd1, Cth, Nsun5, Cops8, Gpatch3, Kif2c, Lgals2, Scn4a, Gfi1b, Gls, Dpf2, Pcmtd1, Kmt5c, Vps4a, CCL21, Dmrt1, Gramd1b, Pipox, Ap4b1, ZNF184, Mei1,
Gsto1, Il7, Cep350, Mrps18a, Pold4, Dcaf10, Aplf, Col4a2, Zyx, Procr, Sytl5, Gtf2h2, Tmt1a, Rarres1, Tnn, Mrps35, Nasp, Zfat, Kin, Fat1, Txnl4a, C1ORF116, Igf2bp3, Mrpl12, Thg1l,
Arhgef9, Slitrk5, Abcc1, Ceacam1, Lcmt1, Larp7, Sbsn, Proz, Paics, Cep290, Trpm2, Niban1, Fam162a, Rnpepl1, Nr1h3, Pkp3, Lrrc49, Oxtr, Evx2, Psmd9, Acads, Oaz2, Nmrk1, Dlx1, Mtf1,
Duoxa1, Entr1, Dhcr7, Wdr70, Nfu1, Ccdc14, Hcn1, Zfr, Tceal9, Neurog1, Txn1, Zc3hc1, Rph3a, Apbb2, Lrfn4, Tcaf2, Hspa14, Unc119b, Atg10, Tmem131, C1qtnf12, Tle6, Get3, Gdf2, Cndp2,
Bax, Cxcl16, Usp48, Timd4, Zfp750, C2ORF72, Exosc6, Twf1, Usp20, Dach1, Atp6v1b1, Phtf1, Fgf9, Ppp1r9b, Zfp804a, Cd8b1, Polr3a, Txlna, Glis1, Zcchc4, Map3k13, Kcnh5, Bid, Gpx6, Tmem128,
Sirt3, Phlda2, Clip4, Zbtb38, Cpap, G0s2, Kash5, Prr3, Lsm4, Prelid3a, Noazfp, Cib3, Stn1, Rab7b, Six1, Myo1c, Pcdhb12, Usp26, C2ORF47, Tmc2, Grm8, Zic4, Crem, Grm1, Dexi,
Trappc1, Rbp7, Ripk2, Klhl24, Cdyl, Dus1l, Msrb2, Tcta, Trappc2l, Tbx15, Sox21, Prph, Gsdma, Cckar, Tmem140, Fgfr1op2, Tbl3, Camsap3, Tfb1m, Aspdh, Nfasc, Trmt5, Tmem101, Il17rd, Bmper,
Tnf, C20ORF24, Atpaf1, Cd302, Pde10a, Galnt11, Crispld2, C3ORF38, Wdr11, Ankrd35, Kdg4, Slc35h1, Xdh, Slc16a6, Polr3gl, Fkbp8, Snu13, Ppl, Trim54, Phf12, Tmem147, Micu1, Chpf, Apba2, Sost,
Ptpn22, Gnmt, Krt23, Shb, Saa1, Angptl2, Coq5, C21ORF59, COMMD3-BMI1, Sirt5, Hnrnpu, Slc17a5, Lrrc26, Evc2, Arfip1, Ranbp3, Sertad1, AMELY, Qtman, P4ha2, Prkci, Iqcc, Gpatch1, Iapp, Gstm5
